Phenotype: abnormal vascular smooth muscle physiology
Species: Mus musculus
Database: Mouse Genome Informatics, Mammalian Phenotype annotations of single-gene genotypes
Description: any functional anomaly of the nonstriated, involuntary muscle tissue of the blood vessels
Identifier: MP:0005595
Parent terms: is a abnormal blood vessel physiology; is a abnormal muscle physiology
Child terms with annotated genes: abnormal vasoconstriction (50); abnormal vasodilation (78); abnormal vascular smooth muscle cell proliferation (11)

Genes whose perturbation gives this phenotype (39):
- Cd44 (CD44 antigen): Cd44<tm1Mak>/Cd44<tm1Mak> PMID:14551157
- Zeb1 (zinc finger E-box binding homeobox 1): Zeb1<tm2Yhi>/Zeb1<tm2Yhi> PMID:16824956
- Ager (advanced glycosylation end product-specific receptor): Ager<tm1.1Arnd>/Ager<tm1.1Arnd> PMID:12671045
- Sorl1 (sortilin-related receptor, LDLR class A repeats-containing): Sorl1<tm1Bujo>/Sorl1<tm1Bujo> PMID:18618022
- Trpc6 (transient receptor potential cation channel, subfamily C, member 6): Trpc6<tm1Lbi>/Trpc6<tm1Lbi> PMID:16055711
- Bmal1 (basic helix-loop-helix ARNT like 1): Bmal1<tm1Bra>/Bmal1<tm1Bra> PMID:21799179
- Prkg1 (protein kinase, cGMP-dependent, type I): Prkg1<tm1Hfm>/Prkg1<tm1Hfm> PMID:9606187; Prkg1<tm2.1Naw>/Prkg1<tm2.1Naw> PMID:17901360
- Arhgap18 (Rho GTPase activating protein 18): Arhgap18<tm1a(KOMP)Wtsi>/Arhgap18<tm1a(KOMP)Wtsi> PMID:28701309
- Gja1 (gap junction protein, alpha 1): Gja1<tm1Kdr>/Gja1<tm1Kdr> PMID:22652908
- Abcc9 (ATP-binding cassette, sub-family C member 9): Abcc9<tm1Cfb>/Abcc9<tm1Cfb> PMID:12122112; Abcc9<em1Nich>/Abcc9<+> PMID:30089727; Abcc9<em1Nich>/Abcc9<em1Nich> PMID:30089727
- Or51e1 (olfactory receptor family 51 subfamily E member 1): Or51e1<tm1Jplu>/Or51e1<tm1Jplu> PMID:38507492
- Tfap2b (transcription factor AP-2 beta): Tfap2b<em1Fenli>/Tfap2b<em1Fenli> PMID:29804851
- F3 (coagulation factor III, tissue factor): F3<tm1.1Dwr>/F3<tm1.1Dwr> PMID:16020755
- Fbln5 (fibulin 5): Fbln5<tm1Eno>/Fbln5<tm1Eno> PMID:15710889
- Apoe (apolipoprotein E): Apoe<tm1Unc>/Apoe<tm1Unc> PMID:36073366
- Kcnk6 (potassium inwardly-rectifying channel, subfamily K, member 6): Kcnk6<tm1Tigm>/Kcnk6<tm1Tigm> PMID:21876070
- Kcnmb1 (potassium large conductance calcium-activated channel, subfamily M, beta member 1): Kcnmb1<tm1Pong>/Kcnmb1<tm1Pong> PMID:11090555
- Cacnb3 (calcium channel, voltage-dependent, beta 3 subunit): Cacnb3<tm1Acv>/Cacnb3<tm1Acv> PMID:12920136
- Csrp2 (cysteine and glycine-rich protein 2): Csrp2<tm1Sfy>/Csrp2<tm1Sfy> PMID:16269651
- Kcna5 (potassium voltage-gated channel, shaker-related subfamily, member 5): Kcna5<tm1(Kcna1)Lndn>/Kcna5<tm1(Kcna1)Lndn> PMID:11481235
- Hhipl1 (hedgehog interacting protein-like 1): Hhipl1<tm1a(KOMP)Wtsi>/Hhipl1<tm1a(KOMP)Wtsi> PMID:31163988
- Kcnj8 (potassium inwardly-rectifying channel, subfamily J, member 8): Kcnj8<tm1Sse>/Kcnj8<tm1Sse> PMID:23974906; Kcnj8<em1Nich>/Kcnj8<+> PMID:30089727
- Hmox1 (heme oxygenase 1): Hmox1<tm1Mlee>/Hmox1<tm1Mlee> PMID:11385506
- Apex1 (apurinic/apyrimidinic endonuclease 1): Apex1<tm1Cur>/Apex1<+> PMID:16936011
- Myh11 (myosin, heavy polypeptide 11, smooth muscle): Myh11<tm1.1Dmmz>/Myh11<tm1.1Dmmz> PMID:22511748
- Klf5 (Kruppel-like transcription factor 5): Klf5<tm1Rng>/Klf5<+> PMID:12101409
- Tlr3 (toll-like receptor 3): Tlr3<tm1Aki>/Tlr3<tm1Aki> PMID:16782847
- Slc4a7 (solute carrier family 4, sodium bicarbonate cotransporter, member 7): Slc4a7<Gt(40G1)Cmhd>/Slc4a7<Gt(40G1)Cmhd> PMID:21947296
- Lmna (lamin A): Lmna<tm1.1Otin>/Lmna<+> PMID:23690466
- Mmp2 (matrix metallopeptidase 2): Mmp2<tm1Ito>/Mmp2<tm1Ito> PMID:14551157
- Map3k1 (mitogen-activated protein kinase kinase kinase 1): Map3k1<tm1Glj>/Map3k1<tm1Glj> PMID:15795331
- Tgfb1i1 (transforming growth factor beta 1 induced transcript 1): Tgfb1i1<tm1.1Knos>/Tgfb1i1<tm1.1Knos> PMID:20933520
- Irag1 (inositol 1,4,5-triphosphate receptor associated 1): Irag1<tm2.1Jens>/Irag1<tm2.1Jens> PMID:20080989
- Esr2 (estrogen receptor 2 (beta)): Esr2<tm1Unc>/Esr2<tm1Unc> PMID:11799247
- Efemp2 (epidermal growth factor-containing fibulin-like extracellular matrix protein 2): Efemp2<tm1.2Hiya>/Efemp2<tm1.2Hiya> PMID:20019329
- Foxe3 (forkhead box E3): Foxe3<tm1Mjam>/Foxe3<tm1Mjam> PMID:26854927
- Ncf1 (neutrophil cytosolic factor 1): Ncf1<tm1Shl>/Ncf1<tm1Shl> PMID:16843452
- Mmp9 (matrix metallopeptidase 9): Mmp9<tm1Tvu>/Mmp9<tm1Tvu> PMID:12411401; Mmp9<tm1Tvu>/Mmp9<tm1Tvu> PMID:14551157
- Mirc32: Mirc32<tm1Gcon>/Mirc32<tm1Gcon> PMID:19816508

Further genes annotated to more specific terms (97):
- Acta2 (actin alpha 2, smooth muscle, aorta)
- Acvrl1 (activin A receptor, type II-like 1)
- Ada (adenosine deaminase)
- Adipoq (adiponectin, C1Q and collagen domain containing)
- Adra1a (adrenergic receptor, alpha 1a)
- Adra1b (adrenergic receptor, alpha 1b)
- Adra2b (adrenergic receptor, alpha 2b)
- Agtr2 (angiotensin II receptor, type 2)
- Agxt2 (alanine-glyoxylate aminotransferase 2)
- Ahcy (S-adenosylhomocysteine hydrolase)
- Appl1 (adaptor protein, phosphotyrosine interaction, PH domain and leucine zipper containing 1)
- Arhgap42 (Rho GTPase activating protein 42)
- Arhgef12 (Rho guanine nucleotide exchange factor 12)
- Asic2 (acid-sensing ion channel 2)
- Asl (argininosuccinate lyase)
- Atp2b4 (ATPase, Ca++ transporting, plasma membrane 4)
- Avpr1a (arginine vasopressin receptor 1A)
- Awat2 (acyl-CoA wax alcohol acyltransferase 2)
- Bcar1 (breast cancer anti-estrogen resistance 1)
- Bmpr2 (bone morphogenetic protein receptor type 2)
- Cacna1h (calcium channel, voltage-dependent, T type, alpha 1H subunit)
- Cav1 (caveolin 1, caveolae protein)
- Cbs (cystathionine beta-synthase)
- Ccl2 (C-C motif chemokine ligand 2)
- Ccn3 (cellular communication network factor 3)
- Chrd (chordin)
- Chrm3 (cholinergic receptor, muscarinic 3, cardiac)
- Chrm5 (cholinergic receptor, muscarinic 5)
- Col3a1 (collagen, type III, alpha 1)
- Crim1 (cysteine rich transmembrane BMP regulator 1)
- Crk (Crk proto-oncogene, adaptor protein)
- Cth (cystathionine gamma lyase)
- Cul3 (cullin 3)
- Cx3cr1 (C-X3-C motif chemokine receptor 1)
- Cyp2j5 (cytochrome P450, family 2, subfamily j, polypeptide 5)
- Ddah1 (dimethylarginine dimethylaminohydrolase 1)
- Dhfr (dihydrofolate reductase)
- Ece1 (endothelin converting enzyme 1)
- Ednrb (endothelin receptor type B)
- Eng (endoglin)
- Esr1 (estrogen receptor 1 (alpha))
- Fgf2 (fibroblast growth factor 2)
- Gata5 (GATA binding protein 5)
- Gpsm1 (G-protein signalling modulator 1 (AGS3-like, C. elegans))
- Gucy1a1 (guanylate cyclase 1, soluble, alpha 1)
- Gucy1b1 (guanylate cyclase 1, soluble, beta 1)
- Hprt1 (hypoxanthine phosphoribosyltransferase 1)
- Ido1 (indoleamine 2,3-dioxygenase 1)
- Ier3 (immediate early response 3)
- Il10 (interleukin 10)
- Irs1 (insulin receptor substrate 1)
- Irs2 (insulin receptor substrate 2)
- Kcnj2 (potassium inwardly-rectifying channel, subfamily J, member 2)
- Kcnn4 (potassium intermediate/small conductance calcium-activated channel, subfamily N, member 4)
- Klk1 (kallikrein 1)
- Lepr (leptin receptor)
- Mrgprd (MAS-related GPR, member D)
- Nos3 (nitric oxide synthase 3, endothelial cell)
- Nox1 (NADPH oxidase 1)
- Npr1 (natriuretic peptide receptor 1)
- Npy1r (neuropeptide Y receptor Y1)
- P2rx4 (purinergic receptor P2X, ligand-gated ion channel 4)
- P2ry6 (pyrimidinergic receptor P2Y, G-protein coupled, 6)
- Pdc (phosducin)
- Pecam1 (platelet/endothelial cell adhesion molecule 1)
- Plod3 (procollagen-lysine, 2-oxoglutarate 5-dioxygenase 3)
- Poldip2 (polymerase (DNA-directed), delta interacting protein 2)
- Pomt1 (protein-O-mannosyltransferase 1)
- Ppp1r14a (protein phosphatase 1, regulatory inhibitor subunit 14A)
- Psen1 (presenilin 1)
- Ptgdr (prostaglandin D receptor)
- Ptger2 (prostaglandin E receptor 2 (subtype EP2))
- Ptger3 (prostaglandin E receptor 3 (subtype EP3))
- Ptk2b (PTK2 protein tyrosine kinase 2 beta)
- Ptprm (protein tyrosine phosphatase receptor type M)
- Ramp1 (receptor (calcitonin) activity modifying protein 1)
- Ren1 (renin 1 structural)
- Rgs2 (regulator of G-protein signaling 2)
- Robo4 (roundabout guidance receptor 4)
- Rora (RAR-related orphan receptor alpha)
- Rpgr (retinitis pigmentosa GTPase regulator)
- S100a1 (S100 calcium binding protein A1)
- Shc1 (src homology 2 domain-containing transforming protein C1)
- Smad6 (SMAD family member 6)
- Smtn (smoothelin)
- Smtnl1 (smoothelin-like 1)
- Smyd3 (SET and MYND domain containing 3)
- Spp1 (secreted phosphoprotein 1)
- Stk39 (serine/threonine kinase 39)
- Tbx1 (T-box 1)
- Timp3 (tissue inhibitor of metalloproteinase 3)
- Trpc4 (transient receptor potential cation channel, subfamily C, member 4)
- Trpv4 (transient receptor potential cation channel, subfamily V, member 4)
- Tulp4 (TUB like protein 4)
- Uts2r (urotensin 2 receptor)
- Vim (vimentin)
- Zfp36 (zinc finger protein 36)
